Set: PMC2927928__F3
Species: Homo sapiens
Database: Harmonizome dataset PFOCR Pathway Figure Associations 2023
Description: Molecular pathways involved in pancreas and liver differentiation from hES cells (Pathway Figure Optical Character Recognition, )
Study: PMC2927928
Link: https://pfocr.wikipathways.org/figures/PMC2927928__F3.html
Set type: pathway

Genes (9):
- FGF10 (fibroblast growth factor 10)
- AFP (alpha fetoprotein)
- ALB (albumin)
- FOXA2 (forkhead box A2)
- PTF1A (pancreas associated transcription factor 1a)
- PDX1 (pancreatic and duodenal homeobox 1)
- NKX6-1 (NK6 homeobox 1)
- FGF2 (fibroblast growth factor 2)
- SOX9 (SRY-box transcription factor 9)
